# PMC4860404-Table2.XLSX-MR unique-Table S2-7 DEG Unique In Mouse And Rat SCI At 3 Dpi NR3C2

Organism: Homo sapiens
Source: Enrichr library Rummagene transcription factors
Set type: gene sets mined from supplementary tables of open-access papers
Resource: https://rummagene.com/

Genes (491):
EIF1AX, FDPS, TXN, CAMKK1, UGT8, THBD, GPRC5B, FXYD7, FGF12, SMARCA2, PPTC7, RUNX1T1, PYCARD, RAPGEF5, MT2A, DNM1, DCUN1D4, CIB2, SAR1A, ID4, HNRNPF, RAB40A, CRYZL1, CAPG, IL17RA,
TMEM176B, PRKCE, NME1-NME2, KLF6, ELOA, OTULINL, LITAF, LSAMP, SLC30A7, ANXA7, PCDH20, LMNA, LCP1, COL4A1, GDA, GMPS, GSPT1, TMEM163, MSN, EHD4, TTC3, DAB2, GPD1, SLC25A24, TMEM35A,
EHD2, SLC24A3, TGM2, GRM3, ITPRID2, TMEM150C, RPSA, RPLP0, CARD19, SHMT2, SRGN, DUSP1, GNAI3, SSR1, FABP7, NTM, ANO6, ARHGAP11A, CP, SATB1, SEC61A1, VCAN, PPP3CB, SLC7A11, LRP11,
PANK1, PPP1R14B, IL13RA1, TMEM229A, THY1, GGH, KCNAB1, TMEM106B, SPOCK2, COL3A1, SLC6A15, CLSTN1, PNMA8B, RAB6B, INA, TGFBR1, GCH1, NINJ1, HEATR5A, LIG1, NPTX1, TNFRSF12A, FAIM2, RBM3, RAI14,
HIF1A, TMEM176A, MT1X, EMP1, LRATD1, CCDC127, CTTNBP2NL, CSTB, PRSS23, TNFRSF11B, GLRB, TSPYL4, DHRS3, IQSEC3, ELAVL1, DIPK2A, RIT2, ATL2, TM4SF1, CNIH4, CAVIN3, IFITM2, CAMK2G, KIDINS220, BNIP2,
BAX, SCN7A, PITPNM1, DNAJC6, COL1A2, C1QB, PF4, ITGB1, INPP4A, OTUD1, VSNL1, DGKG, HSPB1, ATP1A3, YBX1, PLPP5, STXBP1, SGK1, SERPINI1, MEMO1, CYBA, C1QC, VASP, TSPO, RAD23B,
RAP2B, FRMD5, GUCY1B1, FGL2, RIOK3, CD99L2, CTSL, NLN, WDR1, RPSA2, FGF13, ALDOC, RHOC, ODC1, SLCO2B1, ADAMTS1, CAPN2, EGR1, GMFG, FEZ1, S100A13, TXNDC17, APLNR, ATP6V0E1, PF4V1,
HOXB5, LGALS3, FNDC3B, PPP2R2B, CTSB, RAB3A, PABPC3, ARPC3, ENPP2, LDB2, GRIA3, CTSH, PCDH8, LHFPL2, HTR2C, SPOCK3, CTTN, GCNT2, NSF, CLN5, GPRASP1, LAMC1, SNX7, JPT1, EZH2,
AXL, PMEPA1, RND2, FN1, SLC4A4, SLC3A2, CDC42SE1, PSIP1, ARPC2, ST8SIA3, HSPA1A, MYH9, BIN3, OGFRL1, ABHD8, GADD45A, SSR4, MT3, USP9X, CD302, IGFBP2, TMOD3, CRELD2, RPLP0P6, SRXN1,
PIGA, CHGB, CREM, ARF6, CTSS, NQO2, RAB40AL, HAPLN4, SEL1L3, OCLN, AR, SLC39A1, MAPT, PTPRC, TWF1, TMEFF1, ATP2B2, CALU, CX3CL1, ABCB1, DCN, LAMB2, PABPC1, CCN2, JAM2,
CEND1, PGRMC2, NALCN, CCDC80, EIF4A1, CFH, SHROOM2, LMBRD1, KLHL4, CD44, S100A11, HNRNPAB, HYCC2, ATL1, NFKBIA, KPNB1, FXYD5, AHCYL1, PTBP1, LRRFIP1, NTRK2, VAMP1, RAC2, CTSV, ATF1,
PTGDS, SGPL1, ZWILCH, CHST2, NME2P1, NAV2, HS3ST1, FGF9, NIBAN2, ABCG2, WDR77, ERMN, NMT1, SF3B1, SOAT1, NHP2, CCND1, LMNB1, SERP1, PRKACB, NXPH1, MAPRE1, RUNDC3B, IQGAP1, ITGB2,
TMEM43, NCDN, DIPK1B, CPLX1, VRK1, ACTN1, ELOVL6, DIXDC1, CLASP2, SQLE, NT5E, TSPAN7, HHATL, EEF1D, CHPT1, ANKRD28, TTLL7, F13A1, EIF1AY, SEMA5A, ETF1, PCDH7, ARAF, UBE2D3, NECTIN3,
GDAP1, RAB40B, COL4A5, THBS2, MFSD6, SEC11A, PRRT1, CLIC1, BZW1, PFN1, DNAJB11, ELOVL4, FOS, NIPA2, PDPN, EZR, TYROBP, AK2, NKIRAS1, PNKD, KITLG, LPAR6, TXNRD1, DACT3, MRC1,
SURF4, DGKB, RPL18, NES, EDEM1, PLCB4, ELK3, NEK6, STAU2, ZDHHC20, NRXN1, PXN, SAT1, CALCA, TIMP2, ARMH4, LDHA, GPX1, PEG3, MAP2K3, SLC6A1, CDH10, ELMOD1, PDGFRA, CCT4,
GPR68, CPOX, RBMS1, DNAJC27, NRCAM, VCAM1, MBD2, S100A10, NME2, OGN, SPARCL1, STT3B, BTBD3, IER3, DUSP6, TNFRSF1A, HSPB8, MYT1L, RGS5, RPL10A, RGS7BP, CMTM6, LYN, NDRG4, PADI2,
GABRA2, PCLAF, COL4A2, MDFIC, MAGEE1, RRAS2, SLC12A5, MSANTD3-TMEFF1, DDAH1, MGST1, ZFTRAF1, RACK1, COLEC12, HMGB2, TLCD1, TCEAL1, NAP1L3, SLCO3A1, GPR34, IL33, CLEC7A, KCND2, SERPINB1, PPP2R1B, THRSP,
CD83, ARPC1B, DDR2, GPM6A, RDH10, SV2B, THSD7A, RAB8B, SLC1A1, GNAI1, IFI30, OSTF1, GAL, ATP1A2, RHOA, DDX21, OPCML, CLDN10, ANXA1, PSME2, NAP1L5, EEIG2, PLEKHH1, CCNG1, CHD6,
IER5, STMN1, NAP1L2, ZDHHC2, DBP, SEC61B, CADPS, SLC24A2, PLS1, RNASE4, SYT1, S100A6, SLITRK1, ANXA11, NUP93, TRIM2, DNAJC3, AEBP1, IFITM3, PLCB1, LGI3, PRKAG2, CAMTA1, PACSIN1, GLIPR1,
IL1RAP, PCDH9, LGMN, MCL1, KCTD4, ABHD3, APRT, TGFBI, FKBP5, FYRD1, P4HB, PTPN12, HEXB, MGP, CHSY1, LRRC4C

Study: PMC4860404
